Organism: Rattus norvegicus
Source: miEAA, miRWalk GO mature

microRNAs (6):
rno-let-7a-5p, rno-let-7d-5p, rno-let-7e, rno-let-7e-5p, rno-miR-1-3p, rno-miR-494-3p

microRNA set: GO0043392 negative regulation of dna binding
